polypeptide N-acetylgalactosaminyltransferase activity
Caenorhabditis elegans, Gene Ontology annotations

Catalysis of the reaction: UDP-N-acetyl-D-galactosamine + polypeptide = UDP + N-acetyl-D-galactosaminyl-polypeptide. This reaction is the modification of serine or threonine residues in polypeptide chains by the transfer of a N-acetylgalactose from UDP-N-acetylgalactose to the hydroxyl group of the amino acid; it is the first step in O-glycan biosynthesis.

Identifier: GO:0004653
Parent terms: is a acetylgalactosaminyltransferase activity; is a catalytic activity, acting on a protein
Aspect: molecular function
Evidence codes: IBA biological aspect of ancestor; IDA direct assay; IEA electronic annotation

Genes annotated directly (9):
- gly-7 (Polypeptide N-acetylgalactosaminyltransferase;Protein-UDP acetylgalactosaminyltransferase 7;putative N-acetylgalactosaminyltransferase 7): enables, IBA
- gly-11 (Putative polypeptide N-acetylgalactosaminyltransferase 11): enables, IEA; IBA
- gly-6 (Ricin B lectin domain-containing protein;putative N-acetylgalactosaminyltransferase 6): enables, IBA; IEA
- gly-9 (putative N-acetylgalactosaminyltransferase 9): enables, IBA; IEA
- gly-4 (Glycosyltransferase 2-like domain-containing protein;Polypeptide N-acetylgalactosaminyltransferase 4): enables, IDA PMID:9525933; IEA; IBA
- gly-3 (Polypeptide N-acetylgalactosaminyltransferase 3): enables, IDA PMID:9525933; IEA; IBA
- gly-10 (Putative polypeptide N-acetylgalactosaminyltransferase 10;polypeptide N-acetylgalactosaminyltransferase): enables, IEA; IBA
- gly-8 (putative N-acetylgalactosaminyltransferase 8): enables, IBA
- gly-5 (Polypeptide N-acetylgalactosaminyltransferase 5): enables, IDA PMID:9525933; IEA; IBA
